Organism: Mus musculus
Source: Enrichr library MGI Mammalian Phenotype Level 4 2024
Set type: genes associated with a phenotype
Resource: http://www.informatics.jax.org/

Genes (44):
Abca1, Acd, Adam19, Apoe, Atg5, Avpr1a, Bmerb1, C3ORF70, Catsper3, Cfd, Crh, Cyp11a1, Drgx, Dusp12, Erbb3, Foxd1, Gdap1, Gfm2, Gp2, Gramd1b, Katnip, Kcne3, Kiss1, Lcat, Ldlr,
Lipa, Lmod3, MORC2, Naa10, Npat, Nr3c1, Odad3, Pdss1, Pex7, Ret, Scg5, Slc17a8, Soat1, Star, Stk26, Tlr2, Tmem237, Tnnc1, Trabd2b

Gene list: Abnormal Adrenal Gland Morphology MP:0000639
